Organism: Homo sapiens
Source: Enrichr library ARCHS4 TFs Coexp
Set type: genes whose expression correlates most with the named gene across public RNA-seq samples
Resource: http://amp.pharm.mssm.edu/archs4

Genes (299):
ABTB1, ACAP1, ADAM8, ADCY4, ADCY7, ADGRE5, ADPRH, ADRB2, AKAP17A, AKNA, ALOX5, ALPL, AMDHD2, ANGPTL4, ANXA11, APBB1IP, ARAP1, ARHGAP27, ARHGAP30, ARHGAP45, ARHGAP9, ARHGEF1, BCL3, BCL6, BCL9L,
BHLHE40, BTG1, BTG2, BTN3A3, C5AR1, CASP12, CCDC88B, CCN1, CCN2, CD2, CD300LF, CD3E, CD79A, CD82, CDC42BPG, CDC42SE1, CEBPD, CFD, CHST15, CIC, CIRBP, CLEC2D, CORO1A, COTL1, CRTC2,
CSF1, CSF2RB, CSK, CSRNP1, CTD-3222D19.2, CTDSP1, CTDSP2, CXCL12, CXCR5, CYBC1, CYTH1, CYTH4, CYTIP, DAZAP2, DEF6, DENND1C, DNM2, DOK3, DTX4, DUSP1, DVL3, DXO, ECE1, EFHD2, EGR1,
EHBP1L1, EHD2, ELL, EML3, ERN1, ETS1, EVI2B, FBRS, FCGR2C, FCGRT, FCMR, FGD3, FMNL1, FMO2, FOS, FOSL2, FRZB, GBP2, GGT5, GIMAP6, GMIP, GNAI2, GPR68, GPSM3, GSDMD,
HCLS1, HDAC7, HES1, HEXIM1, HIC1, HLA-A, HLA-B, HLA-C, HLA-E, HVCN1, ID4, IER2, IFITM2, IGFBP7, IGHD, IL16, IL18BP, IL4I1, IL4R, IL7R, IRF2, IRF9, ISLR, ITGAX, ITM2B,
ITPRIP, JADE2, JAML, JUN, JUNB, JUND, KCNN4, KDM2A, KDM6B, KIAA0040, KLF13, KLF2, KLF6, KLRC1, KRT86, LAPTM5, LASP1, LCP1, LCP2, LENG8, LFNG, LITAF, LRCH4, LRP10, LSP1,
LY9, MAML2, MAP3K14, MAP3K3, MBD6, MCL1, MGAT1, MINK1, MKNK2, MLLT6, MMP25, MOB3A, MSN, MTCYBP22, MVP, MYADM, MYD88, MYH9, MYO1F, MYO9B, NBEAL2, NCF1, NCF1C, NCOR2, NCR3,
NFAM1, NFATC1, NFKBIA, NFKBIZ, NLRC5, NOTCH1, NOTCH2, NR4A1, NUAK2, OTUD1, P2RY10, P2RY13, PACS1, PBX2, PBXIP1, PDGFRB, PGGHG, PIK3CD, PLXNB2, PML, POC1B-GALNT4, PPM1M, PPP1R15A, PPP1R18, PPP1R9B,
PREX1, PRKCD, PSD4, PTPN6, PTPRC, PTPRCAP, PXN, RAB43, RALY, RAPGEF1, RARA, RASAL3, RASSF5, RELA, RER1, RGL2, RGS1, RHOB, RIPOR1, RNASET2, RP11-167N4.4, RP11-564A8.8, RUNX3, S100A11, S100A4,
S1PR4, SASH3, SBNO2, SEPTIN9, SH3BP1, SH3BP2, SH3KBP1, SHKBP1, SIDT2, SIGIRR, SLA, SLC2A10, SLC44A2, SLC46A2, SLC8B1, SMAD3, SMAP2, SOCS3, SOX9, SP100, SP110, SRRM2, SRSF5, STAT6, STK10,
STK17B, SUN2, SUSD6, SYNGR2, TAGAP, TAP1, TAP2, TBC1D10C, TCIRG1, TEP1, TFE3, TFEB, TGFB1, TGFBR2, THEMIS, THEMIS2, TLE3, TLR6, TMC6, TMEM109, TMEM119, TMEM127, TNFAIP3, TNFRSF14, TNFRSF1A,
TOB2, TRAC, TRADD, TRIM8, TSC22D3, TSPAN14, TSPAN4, TXNIP, TYK2, UBALD2, VASP, VSIR, WAS, WDTC1, WIPF1, WWP2, ZBTB7B, ZC3H12A, ZDHHC1, ZDHHC18, ZHX2, ZMIZ2, ZNF362, ZYX

Gene set: ZFP36L1 human tf ARCHS4 coexpression
